axonemal central pair
Canis lupus familiaris, Gene Ontology annotations

Part of the axoneme consisting of the inner two microtubule doublets of the 9+2 axoneme occurring in most motile cilia.

Identifier: GO:0097540
Synonyms: axonemal microtubule central pair; axoneme central pair; axoneme microtubule central pair
Parent terms: is a cellular anatomical structure; part of axonemal central apparatus
Aspect: cellular component
Evidence codes: IEA electronic annotation

Genes annotated directly (1):
- CCDC13 (coiled-coil domain containing 13): is active in, IEA
